Factor: MCM7 (minichromosome maintenance complex component 7) (part 5 of 5)
Species: Homo sapiens
Database: GTRD 20.06
Method: at least one ChIP-seq meta-cluster of the factor in the promoter, -1000 to +100 bp from the transcription start site

Bound genes, continued:
RN7SKP130, RN7SKP148, RN7SKP156, RN7SKP16, RN7SKP171, RN7SKP172, RN7SKP179, RN7SKP207, RN7SKP216, RN7SKP232, RN7SKP234, RN7SKP250, RN7SKP252, RN7SKP258, RN7SKP261, RN7SKP288, RN7SKP297, RN7SKP46, RN7SKP73, RN7SKP9, RN7SKP91, RN7SKP99, RN7SL125P, RN7SL12P, RN7SL134P,
RN7SL138P, RN7SL150P, RN7SL156P, RN7SL176P, RN7SL217P, RN7SL220P, RN7SL223P, RN7SL237P, RN7SL239P, RN7SL240P, RN7SL242P, RN7SL254P, RN7SL259P, RN7SL260P, RN7SL268P, RN7SL299P, RN7SL311P, RN7SL328P, RN7SL340P, RN7SL364P, RN7SL383P, RN7SL445P, RN7SL466P, RN7SL483P, RN7SL484P,
RN7SL523P, RN7SL556P, RN7SL557P, RN7SL621P, RN7SL652P, RN7SL653P, RN7SL668P, RN7SL670P, RN7SL703P, RN7SL704P, RN7SL711P, RN7SL752P, RN7SL783P, RN7SL814P, RN7SL815P, RN7SL832P, RN7SL849P, RNA5SP128, RNA5SP131, RNA5SP132, RNA5SP137, RNA5SP140, RNA5SP175, RNA5SP178, RNA5SP18,
RNA5SP181, RNA5SP186, RNA5SP189, RNA5SP196, RNA5SP224, RNA5SP230, RNA5SP234, RNA5SP237, RNA5SP244, RNA5SP256, RNA5SP260, RNA5SP283, RNA5SP353, RNA5SP358, RNA5SP366, RNA5SP375, RNA5SP379, RNA5SP401, RNA5SP404, RNA5SP411, RNA5SP412, RNA5SP413, RNA5SP414, RNA5SP415, RNA5SP432,
RNA5SP433, RNA5SP448, RNA5SP463, RNA5SP481, RNA5SP49, RNA5SP491, RNA5SP532, RNA5SP70, RNA5SP74, RNA5SP76, RNA5SP84, RNASE11, RNASEH2C, RNASET2, RND1, RNF10, RNF112, RNF114, RNF115, RNF13, RNF130, RNF139, RNF139-DT, RNF14, RNF141,
RNF144A, RNF145, RNF150, RNF151, RNF157, RNF157-AS1, RNF167, RNF169, RNF170, RNF187, RNF19A, RNF212, RNF213, RNF214, RNF220, RNF222, RNF31, RNF38, RNF40, RNF43, RNF5, RNFT1, RNFT1-DT, RNFT2, RNH1,
RNMT, RNPC3-DT, RNPEP, RNPS1, RNU1-114P, RNU1-132P, RNU1-154P, RNU1-155P, RNU1-15P, RNU1-16P, RNU1-8P, RNU1-91P, RNU11, RNU11-4P, RNU2-17P, RNU2-2, RNU2-23P, RNU2-25P, RNU2-58P, RNU2-59P, RNU2-63P, RNU2-66P, RNU2-9P, RNU4-2, RNU4-25P,
RNU4-50P, RNU4-57P, RNU4-80P, RNU4-82P, RNU5A-1, RNU5B-1, RNU6-1, RNU6-103P, RNU6-1098P, RNU6-1149P, RNU6-1169P, RNU6-1228P, RNU6-1243P, RNU6-1263P, RNU6-1264P, RNU6-1265P, RNU6-1276P, RNU6-1286P, RNU6-1307P, RNU6-1310P, RNU6-1316P, RNU6-144P, RNU6-160P, RNU6-165P, RNU6-169P,
RNU6-180P, RNU6-218P, RNU6-220P, RNU6-287P, RNU6-288P, RNU6-295P, RNU6-307P, RNU6-317P, RNU6-321P, RNU6-327P, RNU6-343P, RNU6-359P, RNU6-363P, RNU6-369P, RNU6-371P, RNU6-374P, RNU6-411P, RNU6-429P, RNU6-481P, RNU6-487P, RNU6-48P, RNU6-502P, RNU6-533P, RNU6-554P, RNU6-558P,
RNU6-559P, RNU6-575P, RNU6-601P, RNU6-604P, RNU6-609P, RNU6-621P, RNU6-622P, RNU6-629P, RNU6-660P, RNU6-679P, RNU6-728P, RNU6-738P, RNU6-758P, RNU6-759P, RNU6-763P, RNU6-765P, RNU6-813P, RNU6-81P, RNU6-826P, RNU6-865P, RNU6-880P, RNU6-881P, RNU6-884P, RNU6-891P, RNU6-905P,
RNU6-929P, RNU6-933P, RNU6-940P, RNU6-943P, RNU6-970P, RNU6-990P, RNU6ATAC36P, RNU7-103P, RNU7-11P, RNU7-137P, RNU7-161P, RNU7-53P, RNU7-57P, RNU7-61P, RNU7-80P, RNVU1-1, RNVU1-19, RNVU1-21, RNVU1-4, RNY3P10, RNY4P27, ROBO1, ROBO2, ROBO3, ROBO4,
ROCK1P1, ROCK2, ROGDI, ROM1, ROPN1L, ROR1, RORA, RORC, RPA2, RPA3, RPAIN, RPAP1, RPAP2, RPAP3, RPE, RPF1, RPF2, RPGRIP1L, RPH3A, RPH3AL, RPL10P11, RPL11, RPL12, RPL12P7, RPL13,
RPL13AP16, RPL13AP3, RPL13P, RPL13P7, RPL14P2, RPL15, RPL17P13, RPL17P20, RPL17P43, RPL18AP4, RPL18AP7, RPL19P15, RPL21P1, RPL21P18, RPL21P19, RPL21P26, RPL21P50, RPL21P56, RPL21P7, RPL21P78, RPL21P86, RPL21P94, RPL22, RPL22L1, RPL23AP1,
RPL23AP22, RPL23AP23, RPL23AP5, RPL23AP70, RPL23AP75, RPL23AP90, RPL26, RPL26L1, RPL26L1-AS1, RPL26P27, RPL26P31, RPL27, RPL27A, RPL27AP2, RPL27AP4, RPL27AP5, RPL27P3, RPL29, RPL30, RPL30P1, RPL30P3, RPL31, RPL31P33, RPL31P46, RPL31P50,
RPL32P22, RPL32P3, RPL34P35, RPL35A, RPL35AP30, RPL35P9, RPL36, RPL36AL, RPL36AP21, RPL36P6, RPL37, RPL37A, RPL37A-DT, RPL37AP2, RPL4, RPL5, RPL6P23, RPL6P31, RPL7A, RPL7AP14, RPL7AP24, RPL7AP33, RPL7AP47, RPL7AP60, RPL7AP70,
RPL7AP74, RPL7L1, RPL7L1P2, RPL7P10, RPL7P19, RPL7P47, RPL7P5, RPL8, RPL8P3, RPL9P14, RPL9P26, RPLP0, RPLP0P2, RPLP0P6, RPLP1P3, RPP14, RPP21, RPP30, RPP40, RPRD1A, RPRD1B, RPS10, RPS10-NUDT3, RPS11P4, RPS11P5,
RPS12, RPS12P15, RPS12P20, RPS14, RPS15P7, RPS16P8, RPS17, RPS18P2, RPS19BP1, RPS2, RPS20, RPS21-DT, RPS23, RPS26, RPS27L, RPS28, RPS2P32, RPS2P45, RPS2P46, RPS2P5, RPS3, RPS3A, RPS3AP25, RPS3AP49, RPS3AP8,
RPS4X, RPS4XP10, RPS5, RPS6KA2, RPS6KA4, RPS6KB2, RPS6KC1, RPS7, RPS7P3, RPS8, RPS9, RPS9P2, RPSA, RPSAP1, RPSAP10, RPSAP16, RPSAP22, RPSAP31, RPSAP40, RPSAP54, RPSAP62, RPTOR, RPUSD1, RPUSD3, RRAD,
RRAGD, RRBP1, RRM1, RRM2, RRM2B, RRM2P2, RRP1, RRP12, RRP15, RRP8, RSAD1, RSBN1L, RSF1, RSKR, RSL1D1, RSL24D1, RSPH1, RSPH14, RSPH3, RSPO2, RSPO3, RSPO4, RSRC1, RSRP1, RTBDN,
RTCA, RTEL1, RTEL1-TNFRSF6B, RTEL1P1, RTF2, RTKN, RTKN2, RTL1, RTL10, RTL8C, RTL9, RTN1, RTN2, RTN4IP1, RTN4R, RTP3, RTP5, RTTN, RUBCN, RUBCNL, RUFY4, RUNDC1, RUNDC3A, RUNX1T1, RUSC1,
RUSC2, RUSF1, RUSF1-DT, RUVBL2, RWDD2A, RWDD3-DT, RXFP4, RXRA, RXYLT1, RYR1, S100A1, S100A10, S100A12, S100A13, S100A14, S100A16, S100A2, S100A3, S100A7P1, S100PBP, SACK1F, SACM1L, SAE1, SAFB, SAG,
SALL1, SAMD11, SAMD12, SAMD13, SAMD14, SAMD3, SAMD4B, SAMD5, SAMHD1, SAMM50, SAMMSON, SAMTOR, SANBR, SAP30BP, SAP30BP-AS1, SAP30L, SAPCD1, SAPCD2, SAR1B, SARAF, SARDH, SARM1, SARNP, SARS1, SARS2,
SART1, SASH1, SASH3, SATB1, SATB2, SATB2-AS1, SAV1, SAXO2, SAXO4, SAXO5, SBDSP1, SBK3, SBNO1, SBNO1-AS1, SBNO2, SBSN, SCAANT1, SCAF1, SCAF11, SCAF8, SCAI, SCAMP1, SCAMP1-AS1, SCAMP3, SCAMP5,
SCAP, SCARB1, SCARB2, SCARF1, SCARF2, SCARNA13, SCARNA20, SCART1, SCCPDH, SCFD2-AS1, SCG5, SCGB1A1, SCHIP1, SCLT1, SCMH1, SCMH1-DT, SCML4, SCN4A, SCN5A, SCN7A, SCNN1A, SCNN1B, SCNN1D, SCRIB, SCRN1,
SCRT2, SCUBE1, SCUBE1-AS1, SCX, SCYL1, SDAD1P1, SDC3, SDC4, SDCBP, SDCCAG8, SDF4, SDHA, SDHAP2, SDHAP3, SDHB, SDHD, SDK1, SDK2, SDR39U1, SDSL, SEC11A, SEC13, SEC14L1, SEC14L3, SEC14L5,
SEC16A, SEC1P, SEC22A, SEC22B, SEC22C, SEC23B, SEC24A, SEC24B, SEC24C, SEC31A, SEC61G, SEC61G-DT, SEC63, SECISBP2, SECISBP2L, SEL1L2, SEL1L3, SELE, SELENOF, SELENOH, SELENOM, SELENOP, SELENOW, SELL, SELPLG,
SEMA3F, SEMA3F-AS1, SEMA4A, SEMA4B, SEMA4C, SEMA4D, SEMA4F, SEMA4G, SEMA5A, SEMA5A-AS1, SEMA5B, SEMA6A, SEMA6B, SEMA6C, SEMA6D, SENP1, SENP2, SENP3, SENP5, SENP6, SEPTIN1, SEPTIN11, SEPTIN12, SEPTIN4, SEPTIN4-AS1,
SEPTIN5, SEPTIN7, SEPTIN7-DT, SEPTIN8, SEPTIN9, SERF2, SERGEF, SERHL2, SERINC2, SERINC4, SERINC5, SERP1, SERPINA1, SERPINA13P, SERPINA3, SERPINB1, SERPINB13, SERPINB5, SERPINB6, SERPINB7, SERPINF1, SERPINF2, SERPING1, SERPINI1, SERTAD2,
SESN1, SESTD1, SET, SETD1B, SETD2, SETD3, SETD5, SETD9, SETX, SEZ6, SEZ6L, SEZ6L2, SF1, SF3A1, SF3A2, SF3A3, SF3B1, SF3B2, SF3B3, SF3B4, SF3B6, SFI1, SFMBT1, SFPQ, SFR1,
SFSWAP, SFT2D1, SFTPB, SFXN2, SFXN3, SFXN4, SFXN5, SGCA, SGCD, SGCE, SGIP1, SGK2, SGK3, SGMS2, SGO2, SGSM2, SH2B1, SH2B3, SH2D3A, SH2D3C, SH2D4A, SH2D7, SH3BGR, SH3BP2, SH3BP4,
SH3BP5, SH3BP5L, SH3D19, SH3GL1, SH3GL2, SH3GLB1, SH3GLB2, SH3PXD2A, SH3RF2, SH3RF3, SH3TC1, SH3YL1, SHANK1, SHANK2, SHARPIN, SHBG, SHC1, SHC2, SHC4, SHF, SHFL, SHH, SHISA4, SHISA6, SHISA7,
SHKBP1, SHLD2, SHMT2, SHOC2, SHROOM3, SIAE, SIAH2, SIAH3, SIDT2, SIGIRR, SIGLEC1, SIGLEC12, SIGLEC15, SIGLEC7, SIGLEC9, SIGLECL1, SIGMAR1, SIK3, SIKE1, SIL1, SIM2, SIMC1, SIN3B, SINHCAF, SIPA1,
SIPA1L1, SIPA1L2, SIPA1L3, SIRAL2, SIRPD, SIRPG, SIRT2, SIRT5, SIRT6, SIRT7, SIX1, SIX2, SIX3-AS1, SIX4, SKA1, SKAP1, SKAP2, SKIC2, SKIC3, SKIC8, SKIDA1, SKIL, SKP1, SKP2, SLA,
SLAIN1, SLC10A6, SLC11A1, SLC11A2, SLC12A1, SLC12A2, SLC12A2-DT, SLC12A4, SLC12A5, SLC12A5-AS1, SLC12A6, SLC12A8, SLC12A9, SLC13A3, SLC13A4, SLC15A2, SLC15A3, SLC15A4, SLC16A1, SLC16A14, SLC16A3, SLC16A4, SLC16A5, SLC16A7, SLC17A1,
SLC17A7, SLC17A8, SLC18A3, SLC19A1, SLC1A3, SLC1A3-AS1, SLC1A4, SLC1A5, SLC1A6, SLC1A7, SLC20A2, SLC22A1, SLC22A15, SLC22A17, SLC22A2, SLC22A20P, SLC22A23, SLC22A31, SLC22A4, SLC22A5, SLC22A7, SLC22A8, SLC23A1, SLC23A2, SLC24A1,
SLC24A4, SLC25A11, SLC25A12, SLC25A13, SLC25A15, SLC25A19, SLC25A21, SLC25A22, SLC25A23, SLC25A28, SLC25A32, SLC25A34, SLC25A35, SLC25A36, SLC25A3P1, SLC25A40, SLC25A44, SLC25A47, SLC25A48, SLC25A51P2, SLC26A10P, SLC26A2, SLC26A4, SLC26A7, SLC26A9,
SLC27A1, SLC27A5, SLC27A6, SLC29A1, SLC29A3, SLC29A4P2, SLC2A1, SLC2A10, SLC2A11, SLC2A14, SLC2A5, SLC30A10, SLC30A3, SLC30A5, SLC30A7, SLC31A1, SLC33A1, SLC33A2, SLC35A1, SLC35A3, SLC35B1, SLC35B2, SLC35D1, SLC35D3, SLC35E1,
SLC35E2B, SLC35E4, SLC35F1, SLC35F5, SLC35F6, SLC35G1, SLC35G3, SLC35H1, SLC36A1, SLC36A3, SLC38A1, SLC38A10, SLC38A11, SLC38A12, SLC38A2, SLC38A3, SLC38A4, SLC38A4-AS1, SLC38A5, SLC38A7, SLC38A9, SLC39A1, SLC39A10, SLC39A11, SLC39A13,
SLC39A14, SLC39A6, SLC39A8, SLC39A9, SLC3A2, SLC41A1, SLC41A3, SLC41A3-AS1, SLC43A1, SLC44A2, SLC44A3, SLC44A3-AS1, SLC44A4, SLC46A1, SLC47A1, SLC47A1P1, SLC47A2, SLC48A1, SLC49A3, SLC4A1, SLC4A10, SLC4A11, SLC4A1AP, SLC4A2, SLC4A3,
SLC4A4, SLC4A5, SLC4A7, SLC50A1, SLC52A2, SLC5A1, SLC5A11, SLC5A4-AS1, SLC5A6, SLC5A9, SLC60A1, SLC66A1LP, SLC66A2P2, SLC67A1, SLC67A2, SLC68A1, SLC6A12, SLC6A13, SLC6A14P3, SLC6A15, SLC6A16, SLC6A2, SLC6A20, SLC6A6, SLC6A9,
SLC71A1, SLC75A1, SLC7A1, SLC7A10, SLC7A14, SLC7A6, SLC7A6OS, SLC7A7, SLC8A3, SLC8B1, SLC9A1, SLC9A2, SLC9A3, SLC9A3-OT1, SLC9A6, SLC9A8, SLCO2A1, SLCO2B1, SLCO3A1, SLCO4A1, SLCO4A1-AS1, SLCO5A1, SLEAR, SLF1, SLF2,
SLFN11, SLFN5, SLIT2, SLITRK1, SLK, SLMAP, SLTM, SLU7, SLURP1, SMAD1, SMAD2, SMAD3, SMAD3-AS1, SMAD4, SMAD5, SMAD6, SMAD7, SMAD9, SMAGP, SMAP2, SMARCA2, SMARCA4, SMARCA5, SMARCAL1, SMARCC1,
SMARCC2, SMARCD1, SMARCD2, SMARCD3, SMARCE1P1, SMARCE1P2, SMASR, SMC1A, SMC2, SMC4, SMCHD1, SMCO4, SMCP, SMDT1, SMG1P3, SMG1P5, SMG5, SMG6, SMG7, SMG7-AS1, SMG8, SMG9, SMIM1, SMIM15, SMIM2-AS1,
SMIM22, SMIM24, SMIM5, SMIM7, SMIM9, SMKR1, SMO, SMOC2, SMOX, SMPD2, SMPD3, SMPD4BP, SMPD4P1, SMTN, SMTNL2, SMUG1, SMURF2, SMYD1, SMYD3, SMYD5, SNAI2, SNAP47, SNAPC3, SNAPC4, SNCAIP,
SNCB, SND1, SNED1, SNF8, SNHG10, SNHG17, SNHG21, SNHG28, SNHG29, SNHG3, SNHG32, SNHG33, SNHG4, SNHG5, SNHG8, SNORA11, SNORA11G, SNORA13, SNORA23, SNORA24, SNORA44, SNORA48, SNORA49, SNORA50C, SNORA5A,
SNORA5C, SNORA61, SNORA63, SNORA70D, SNORA71C, SNORA73, SNORA73A, SNORA77, SNORA78, SNORA79, SNORA80E, SNORD101, SNORD11, SNORD114-18, SNORD115-12, SNORD115-15, SNORD115-21, SNORD115-24, SNORD115-32, SNORD115-33, SNORD115-37, SNORD116-1, SNORD116-21, SNORD116-22, SNORD116-8,
SNORD118, SNORD125, SNORD12B, SNORD14C, SNORD14D, SNORD15A, SNORD29, SNORD38A, SNORD41, SNORD46, SNORD50B, SNORD52, SNORD54, SNORD55, SNORD60, SNORD66, SNORD69, SNORD71, SNORD84, SNORD95, SNORD99, SNPH, SNRK, SNRNP200, SNRNP25,
SNRNP40, SNRNP70, SNRPA, SNRPC, SNRPD3, SNRPE, SNTA1, SNTB1, SNTB2, SNTG2, SNX1, SNX10-AS1, SNX13, SNX14, SNX15, SNX16, SNX18, SNX24, SNX25, SNX29P2, SNX2P2, SNX30, SNX30-DT, SNX33, SNX8,
SNX9, SOCS1, SOCS3, SOCS3-DT, SOCS4, SOCS6, SOCS7, SOD2, SOFU1, SON, SORBS1, SORBS2, SORBS2-AS2, SORBS3, SORCS1, SORCS2, SORCS3, SORL1, SORT1, SOWAHD, SOX13, SOX15, SOX18, SOX2, SOX2-OT,
SOX21-AS1, SOX5, SOX6, SOX8, SOX9-AS1, SP1, SP140, SP3, SP4, SP5, SP7, SP8, SP9, SPA17, SPACA3, SPACA5, SPACA6, SPACA6-AS1, SPAG17, SPAG4, SPAG5, SPAG9, SPANXB1, SPANXN4, SPARC,
SPART, SPART-AS1, SPATA1, SPATA13, SPATA17, SPATA20, SPATA21, SPATA31F1, SPATA8-AS1, SPATS2, SPATS2L, SPC25, SPCS2, SPDEF, SPDL1, SPDYE4, SPECC1, SPEF2, SPEG, SPEM1, SPEM2, SPEN, SPG11, SPG21, SPHK1,
SPHKAP, SPIN2P1, SPINDOC, SPINT1, SPINT4, SPIRE1, SPMIP10, SPMIP6, SPN, SPNS1, SPNS2, SPNS3, SPOCD1, SPOCK1, SPOCK2, SPON2, SPOP, SPOPL, SPOUT1, SPPL2B, SPPL3, SPR, SPRED1, SPRED3, SPRING1,
SPRR5, SPRY1, SPRY4, SPRYD3, SPSB1, SPTAN1, SPTB, SPTBN1, SPTBN2, SPTBN4, SPTSSB, SPZ1, SQOR, SQSTM1, SRC, SRCAP, SRCAP-AS1, SRCIN1, SRD5A3, SRD5A3-AS1, SREBF1, SREBF2, SREK1IP1, SRGAP1, SRGAP3,
SRGAP3-AS2, SRI, SRI-AS1, SRL, SRP68, SRPK2, SRR, SRRD, SRRM1, SRRM2, SRRM2-AS1, SRRM4, SRRM5, SRRT, SRSF1, SRSF10, SRSF11, SRSF2, SRSF3, SRSF5, SRSF6, SRSF7, SRSF9, SS18, SS18L2,
SSB, SSBP2, SSBP3, SSBP4, SSH1, SSH2, SSNA1, SSPN, SSPOP, SSR2, SSR3, SST, SSTR2, SSTR3, SSTR5-AS1, SSU72, SSU72-AS1, SSUH2, SSX2IP, ST13, ST13P20, ST14, ST18, ST3GAL2, ST3GAL3,
ST3GAL4, ST6GAL1, ST6GALNAC1, ST6GALNAC2, ST6GALNAC4, ST6GALNAC5, ST6GALNAC6, ST6GALNAC6-1, ST7L, ST8SIA1, ST8SIA5, ST8SIA6, STAB1, STAB2, STAC, STAC3, STAG1, STAG1-DT, STAG2, STAG3, STAG3L4, STAM, STAM-DT, STAMBPL1, STARD10,
STARD3, STARD3NL, STARD6, STARD9, STAT2, STAT3, STAT6, STAU1, STAU2, STC1, STC2, STEAP2-AS1, STIM1, STIM2, STIMATE, STIP1, STK10, STK11, STK11IP, STK16, STK17B, STK24, STK33, STK36, STK38L,
STKLD1, STMN1, STMN2, STMND1, STMP1, STN1, STOML1, STOML2, STON2, STOX1, STPG1, STRA6, STRADB, STRAP, STRBP, STRC, STRIP1, STRN3, STRN4, STT3A, STT3A-AS1, STUM, STX17, STX18-AS1, STX1A,
STX1B, STX4, STX5-DT, STXBP2, STXBP3, STXBP4, STXBP5-AS1, STXBP5L, STYK1, STYXL2, SUB1, SUCLA2-AS1, SUCLG1, SUGP1, SUGT1P3, SUGT1P4-STRA6LP, SUGT1P4-STRA6LP-CCDC180, SULF2, SULT1A1, SULT1C2, SULT2B1, SUN1, SUN2, SUN5, SUOX,
SUPT3H, SUPT5H, SUPT6H, SUPT7L, SUSD3, SUSD4, SUV39H1, SUV39H2, SV2A, SVBP, SVEP1, SVIP, SVOPL, SWI5, SWT1, SYBU, SYCP2, SYDE2, SYMPK, SYN3, SYNC, SYNDIG1L, SYNE1, SYNE2, SYNE3,
SYNGAP1, SYNGR1, SYNGR3, SYNGR4, SYNJ1, SYNJ2, SYNJ2-IT1, SYNM, SYNPO, SYNPO2, SYNPO2L, SYNPO2L-AS1, SYNRG, SYP-AS1, SYPL1, SYT11, SYT17, SYT3, SYT5, SYT9, SYT9-AS1, SYTL1, SYTL2, SYTL3, SYVN1,
SZT2, TAAR7P, TAB1, TAB2, TAC3, TACC1, TACC2, TACO1, TADA2A, TADA3, TAF1, TAF12, TAF13, TAF15, TAF1B, TAF1C, TAF1D, TAF1L, TAF2, TAF4, TAF6L, TAF7, TAF8, TAF9, TAF9B,
TAFA1, TAFA5, TAFAZZIN, TAGLN, TAGLN2, TAGLN3, TAL1, TANGO2, TAOK2, TAOK3, TAP1, TAP2, TAPBP, TAPBPL, TAPT1, TARBP2, TARDBP, TARID, TARS1, TARS2, TARS3, TAS1R1, TASOR, TAT-AS1, TATDN3,
TBC1D10B, TBC1D12, TBC1D14, TBC1D17, TBC1D21, TBC1D26, TBC1D2B, TBC1D31, TBC1D3P6, TBC1D3P7, TBC1D4, TBC1D8, TBC1D9B, TBCA, TBCB, TBCCD1, TBCD, TBKBP1, TBL1XR1, TBL3, TBPL1, TBR1, TBX1, TBX10, TBX18-AS1,
TBX19, TBX2, TBX3, TBX4, TBX5, TBX6, TCEA2, TCEA3, TCEAL2, TCEANC2, TCF12, TCF15, TCF19, TCF25, TCF4, TCF7, TCF7L2, TCHP, TCN2, TCOF1, TCP1, TCP11L2, TCTN1, TDP1, TDRD10,
TDRG1, TDRKH, TDRKH-AS1, TEAD1, TEAD2, TEAD3, TEAD4, TECPR1, TECPR2, TECR, TECTB, TEDC1, TEDC2, TEF, TEKT3, TEKT5, TEN1, TEN1-CDK3, TENM2, TENM3, TENT2, TENT4A, TENT4B, TENT5A, TEP1,
TERB1, TERF2, TERT, TESK1, TESMIN, TESPA1, TET1, TET2, TET3, TEX14BP, TEX19, TEX2, TEX29, TEX41, TEX51, TEX53, TF, TFAM, TFAP2A, TFB2M, TFDP1, TFDP3, TFE3, TFEB, TFF2,
TFF3, TFIP11, TFPI2, TFPT, TFR2, TG, TGDS, TGFB1I1, TGFB3, TGFBI, TGFBR2, TGM1, TGM3, TGM4, TGM5, TGOLN2, TH, THAP1, THAP11, THAP12P5, THAP4, THAP5, THAP9, THAP9-AS1, THBS2,
THBS3, THBS3-AS1, THEM5, THEM6, THEMIS2, THOC1, THOC7, THOP1, THPO, THRA, THRAP3, THRB, THSD7A, THTPA, THUMPD2, THUMPD3-AS1, TIAL1, TIE1, TIGD1, TIGD3, TIGD4, TIGIT, TIMD4, TIMELESS, TIMM10B,
TIMM17A, TIMM17B, TIMM21, TIMM29, TIMM44, TIMM50, TIMP4, TINAGL1, TIPARP, TJP1, TJP3, TK1, TK2, TKFC, TKT, TKTL1, TLCD3A, TLCD3B, TLCD4, TLCD4-RWDD3, TLE2, TLE3, TLE4, TLE5, TLE6,
TLN1, TLN2, TLNRD1, TLR1, TLR12P, TLR3, TLR5, TLX1, TLX3, TM4SF1, TM4SF19-AS1, TM7SF3, TMA16, TMBIM1, TMC4, TMC5, TMC5-AS1, TMC6, TMC7, TMC8, TMCO1, TMCO4, TMCO6, TMED1, TMED10,
TMED2, TMED3, TMED5, TMED9, TMEFF2, TMEM106A, TMEM106B, TMEM106C, TMEM108, TMEM109, TMEM11, TMEM11-DT, TMEM114, TMEM116, TMEM117, TMEM120A, TMEM120B, TMEM125, TMEM126B, TMEM127, TMEM132A, TMEM132D-AS1, TMEM132E, TMEM139, TMEM141,
TMEM143, TMEM14B, TMEM14B-DT, TMEM150A, TMEM151B, TMEM156, TMEM161A, TMEM161B-DT, TMEM163, TMEM165, TMEM168, TMEM171, TMEM175, TMEM178A, TMEM179, TMEM18, TMEM183A, TMEM183AP2, TMEM184B, TMEM184B-AS1, TMEM184C, TMEM186, TMEM190, TMEM191A, TMEM198B,
TMEM200A, TMEM201, TMEM203, TMEM208, TMEM212, TMEM217, TMEM219, TMEM222, TMEM223, TMEM225B, TMEM229A, TMEM232, TMEM234, TMEM237, TMEM238L, TMEM240, TMEM242, TMEM245, TMEM246-AS1, TMEM248, TMEM252, TMEM252-DT, TMEM253, TMEM256, TMEM26-AS1,
TMEM263, TMEM263-DT, TMEM269, TMEM277P, TMEM30A-DT, TMEM31, TMEM37, TMEM39B, TMEM41A, TMEM44, TMEM52B, TMEM54, TMEM59, TMEM62, TMEM63A, TMEM63B, TMEM64, TMEM67, TMEM69, TMEM70, TMEM71, TMEM74B, TMEM79, TMEM86B, TMEM87A,
TMEM87B, TMEM8B, TMEM9, TMEM91, TMEM92, TMEM94, TMEM97, TMEM9B, TMIGD2, TMIGD3, TMOD1, TMOD3, TMOD4, TMPO, TMPPE, TMPRSS3, TMPRSS4, TMPRSS6, TMSB10, TMSB15A, TMSB4XP4, TMT1B, TMTC1, TMTC2, TMTC3,
TMX2, TMX2-CTNND1, TNC, TNF, TNFAIP8, TNFRSF13B, TNFRSF13C, TNFRSF14, TNFRSF18, TNFRSF1A, TNFRSF1B, TNFRSF25, TNFSF10, TNFSF12, TNFSF4, TNFSF8, TNIK, TNIP1, TNK1, TNK2, TNN, TNNC1, TNNT1, TNNT2, TNNT3,
TNP1, TNPO1, TNPO2, TNRC18, TNRC6A, TNRC6C, TNRC6C-AS1, TNS1, TNS2, TNXB, TOGARAM1, TOGARAM2, TOM1L2, TOMM40L, TOMM7, TONSL, TOP1MT, TOP3B, TOP6BL, TOPORS, TOR1A, TOR2A, TOR3A, TOX3, TOX4P1,
TP53BP1, TP53BP2, TP53I13, TP53INP2, TP53TG1, TP73, TPCN1, TPD52, TPD52L1, TPD52L3, TPGS1, TPGS2, TPI1, TPI1P2, TPK1, TPM4, TPO, TPPP2, TPPP3, TPR, TPRA1, TPRG1, TPRKB, TPRKBP2, TPRX1,
TPSG1, TPST2, TPT1P3, TRA2B, TRABD2B, TRADD, TRAF2, TRAF3IP2, TRAF3IP2-AS1, TRAF3IP3, TRAF4, TRAF7, TRAIP, TRAJ40, TRAJ44, TRAJ45, TRAK1, TRAP1, TRAPPC1, TRAPPC12, TRAPPC14, TRAPPC2, TRAPPC2L, TRAPPC9, TRARG1,
TRAV6, TRBJ1-6, TRBJ2-1, TRBJ2-2, TRBV12-3, TRBV15, TRBV29OR9-2, TRBV4-2, TRBV6-3, TRBV6-7, TRBV9, TRDMT1, TRDV2, TREM1, TREML1, TREX1, TRIAP1, TRIB1, TRIDDENT, TRIL, TRIM11, TRIM14, TRIM15, TRIM17, TRIM24,
TRIM25, TRIM26, TRIM27, TRIM28, TRIM29, TRIM3, TRIM31, TRIM35, TRIM39, TRIM41, TRIM46, TRIM47, TRIM5, TRIM52, TRIM59, TRIM59-IFT80, TRIM60, TRIM62, TRIM66, TRIM67-AS1, TRIM7, TRIM8, TRIM9, TRIO, TRIP13,
TRIP6, TRIQK, TRMO, TRMT112, TRMT13, TRMT2A, TRMT44, TRMT61B, TRMU, TRNAU1AP, TRO, TROAP, TRPC2, TRPC4, TRPC4AP, TRPC5, TRPC6P9, TRPM3, TRPM4, TRPM7, TRPM8, TRPS1, TRPT1, TRPV3, TRPV4,
TRPV5, TRRAP, TRUB1, TRUB2, TSC1, TSC2, TSC22D1, TSC22D1-AS1, TSC22D2, TSC22D3, TSEN2, TSFM, TSGA10, TSGA10IP, TSGA13, TSHZ2, TSKS, TSLP, TSN, TSNARE1, TSPAN1, TSPAN10, TSPAN12, TSPAN14, TSPAN15,
TSPAN18, TSPAN18-AS1, TSPAN19, TSPAN2, TSPAN31, TSPAN32, TSPAN33, TSPAN4, TSPAN9, TSPAN9-IT1, TSPEAR, TSPOAP1, TSPYL1, TSSK4, TSSK5P, TSSK6, TSTD1, TTBK1, TTBK2, TTC12, TTC12-DT, TTC14, TTC14-DT, TTC16, TTC21A,
TTC21B, TTC22, TTC23, TTC28, TTC28-AS1, TTC31, TTC33, TTC39A, TTC39C-AS1, TTC4, TTC7A, TTC7B, TTC8, TTC9, TTC9-DT, TTC9B, TTF2, TTI1, TTL, TTLL13, TTLL2, TTLL3, TTLL4, TTLL5, TTPAL,
TTYH1, TTYH3, TUB, TUB-AS1, TUBA1B, TUBA1C, TUBA4A, TUBAP10, TUBB1, TUBB4A, TUBB4B, TUBB8, TUBB8P6, TUBG1, TUBGCP4, TUBGCP6, TUFM, TULP3, TULP4, TVP23A, TVP23C, TVP23C-CDRT4, TWF2, TWIST1, TWNK,
TXLNA, TXNDC11, TXNDC12, TXNDC15, TXNDC16, TXNDC17, TXNIP, TXNL4A, TXNL4B, TXNRD1, TYK2, TYRO3, TYRP1, TYW5, TZMP1, U2AF1L4, U2AF2, U2SURP, U2SURP-AS1, U62631.1, U95743.1, UACA, UAP1, UBA2, UBA5,
UBAC1, UBAC2, UBAC2-AS1, UBALD1, UBAP2L, UBC, UBE2B, UBE2C, UBE2D2, UBE2D3, UBE2D4, UBE2F, UBE2G2, UBE2I, UBE2K, UBE2L6, UBE2N, UBE2O, UBE2Q1, UBE2Q1-AS1, UBE2Q2P2, UBE2QL1, UBE2V2, UBE2W, UBE2Z,
UBE3B, UBE4B, UBFD1, UBIAD1, UBL7, UBL7-DT, UBN1, UBN2, UBP1, UBQLN1, UBQLN4, UBQLNL, UBR1, UBR4, UBR5, UBTD1, UBTF, UBTFL7, UBXN1, UBXN10, UBXN10-AS1, UBXN2A, UBXN4, UBXN6, UCA1,
UCK1, UCK2, UCKL1, UFM1, UGCG, UGDH, UGDH-AS1, UGT3A2, UGT8, UHMK1, UIMC1, ULK1, ULK3, ULK4, UMAD1, UNC119, UNC119B, UNC13A, UNC13D, UNC45A, UNC50, UNC5B-AS1, UNC79, UNC80, UNC93A,
UNC93B1, UNG, UNK, UNKL-AS1, UPF1, UPF3A, UPK2, UPK3B, UPP1, UPP2, UQCC1, UQCC5, UQCC6, UQCR10, UQCRB-AS1, UQCRBP3, UQCRC2, UQCRC2P1, UQCRH, UQCRHL, URB1, URB2, URGCP, URM1, UROC1,
USB1, USF1, USF2, USF3, USH1C, USP1, USP10, USP11, USP13, USP18, USP2, USP20, USP21, USP22, USP24, USP25, USP28, USP3, USP30, USP31, USP32, USP33, USP34, USP35, USP36,
USP39, USP40, USP47, USP48, USP49, USP5, USP53, USP54, USP7, UTP11, UTP4, UTP6, UTRN, UVRAG, UVSSA, UXT, VAC14, VAMP3, VAMP4, VAMP8, VANGL1, VAPA, VAPB, VARS1, VASH2,
VAT1, Vault, VAV1, VAV3, VAX2, VCAN-AS1, VCF1, VCP, VCPIP1, VDAC1, VDAC2, VDR, VEGFA, VEGFB, VEPH1, VGLL3, VIL1, VILL, VIPAS39, VIPR1, VIPR2, VKORC1, VKORC1L1, VMP1, VN1R20P,
VN1R93P, VN2R9P, VOPP1, VPREB1, VPS13A-AS1, VPS13B-DT, VPS13C, VPS13D, VPS16, VPS18, VPS26C, VPS33B, VPS33B-DT, VPS35, VPS35L, VPS37A, VPS37B, VPS37C, VPS37D, VPS41, VPS45, VPS50, VPS51, VPS52, VPS53,
VPS72, VPS8, VRK2, VRK3, VRTN, VSIG10L, VSIG2, VSIG8, VSIR, VSTM2A, VTI1B, VTN, VTRNA1-1, VTRNA2-2P, VWA3A, VWA3B, VWA5B1, VWA5B2, VWA8, VWA8-AS1, VWA8P1, VWC2L, VWCE, VWDE, VWF,
VWFP1, VXN, WAC, WAPL-DT, WARS1, WARS2, WARS2-AS1, WAS, WASHC5, WASL-DT, WBP11, WBP11P1, WBP1LP1, WBP2, WDCP, WDHD1, WDR13, WDR18, WDR19, WDR24, WDR25, WDR26, WDR27, WDR3, WDR31,
WDR33, WDR35, WDR35-DT, WDR36, WDR4, WDR41, WDR43, WDR45B, WDR46, WDR47, WDR48, WDR5, WDR53, WDR55, WDR59, WDR5B, WDR70, WDR73, WDR74, WDR81, WDR82, WDR83, WDR83OS, WDR86, WDR91,
WDR97, WDSUB1, WDTC1, WEE1, WEE2P1, WFDC1, WFDC2, WFDC21P, WFDC3, WFDC9, WHR1, WIPF1, WIZ, WLS, WNK1, WNK2, WNK4, WNT1, WNT10A, WNT10B, WNT2B, WNT3, WNT5B, WNT7A, WNT9A,
WRNIP1, WSB2, WSCD1, WT1, WWOX, WWOX-AS1, WWP2, WWTR1, XAB2, XAF1, XAGE-4, XAGE3, XG, XIRP2, XIST, XKR6, XNDC1N, XPNPEP1, XPNPEP2, XPNPEP3, XPO1, XPO6, XPOTP1, XPR1, XRCC1,
XRCC4, XRCC6, XRRA1, XXYLT1, XXYLT1-AS1, XYLT2, YAF2, YAP1, YARS1, YBEY, YBX2, YEATS2, YES1, YIF1A, YIF1B, YIPF2, YIPF3, YIPF4, YJU2, YJU2B, YME1L1, YOD1, YPEL3, YPEL4, YTHDF1,
YTHDF3, YWHAE, YWHAQ, YWHAZ, YY1, YY1AP1, Y_RNA, Z82202.1, Z82244.2, Z82249.1, Z83843.1, Z95114.4, Z97200.1, Z98259.1, Z98742.1, Z98747.1, Z99774.1, ZAP70, ZAR1L, ZBBX, ZBED3, ZBED3-AS1, ZBED8L, ZBP1, ZBTB1,
ZBTB16, ZBTB17, ZBTB18, ZBTB2, ZBTB20, ZBTB20-AS1, ZBTB25, ZBTB26, ZBTB35, ZBTB37, ZBTB38, ZBTB4, ZBTB41, ZBTB43, ZBTB44-DT, ZBTB47, ZBTB48, ZBTB6, ZBTB7B, ZBTB7C, ZBTB7C-AS2, ZBTB8A, ZC2HC1C, ZC3H11A, ZC3H12D,
ZC3H15, ZC3H18, ZC3H3, ZC3H7A, ZC3HC1, ZCCHC14, ZCCHC17, ZCCHC2, ZCCHC4, ZCCHC7, ZCCHC9, ZCRB1, ZCWPW1, ZCWPW2, ZDHHC1, ZDHHC11, ZDHHC11B, ZDHHC12, ZDHHC14, ZDHHC17, ZDHHC2, ZDHHC22, ZDHHC3, ZDHHC5, ZDHHC7,
ZDHHC8, ZEB2, ZEB2-AS1, ZER1, ZFAND2B, ZFAND6, ZFAS1, ZFAT, ZFC3H1, ZFHX2, ZFHX4, ZFP1, ZFP14, ZFP2, ZFP36L1, ZFP64, ZFP91, ZFPL1, ZFPM2, ZFR, ZFR2, ZFTRAF1, ZFYVE16, ZFYVE19, ZFYVE21,
ZFYVE26, ZFYVE28, ZFYVE9, ZGPAT, ZHX1, ZHX1-C8orf76, ZIC1, ZIC2, ZIC3, ZIC5, ZKSCAN1, ZKSCAN4, ZKSCAN5, ZMAT2, ZMAT5, ZMIZ2, ZMPSTE24, ZMYM2, ZMYM3, ZMYM4, ZMYND11, ZMYND12, ZNF100, ZNF101, ZNF107,
ZNF114, ZNF143, ZNF143-AS1, ZNF146, ZNF165, ZNF174, ZNF181, ZNF182, ZNF184, ZNF189, ZNF19, ZNF200, ZNF207, ZNF213, ZNF213-AS1, ZNF217, ZNF219, ZNF22-AS1, ZNF225-AS1, ZNF227, ZNF230, ZNF230-DT, ZNF233, ZNF234, ZNF235,
ZNF239, ZNF24, ZNF25-DT, ZNF252P, ZNF253, ZNF26, ZNF263, ZNF267, ZNF274, ZNF276, ZNF28, ZNF280D, ZNF282, ZNF283, ZNF284, ZNF292, ZNF295-AS1, ZNF300, ZNF302, ZNF317, ZNF318, ZNF320, ZNF322, ZNF329, ZNF331,
ZNF333, ZNF335, ZNF337-AS1, ZNF33B, ZNF341, ZNF341-AS1, ZNF343, ZNF345, ZNF346, ZNF37BP, ZNF384, ZNF385A, ZNF385C, ZNF395, ZNF397, ZNF407-AS1, ZNF41, ZNF410, ZNF417, ZNF418, ZNF423, ZNF43, ZNF436, ZNF438, ZNF445,
ZNF446, ZNF449, ZNF460, ZNF460-AS1, ZNF462, ZNF48, ZNF480, ZNF486, ZNF487, ZNF490, ZNF491, ZNF493, ZNF496, ZNF501, ZNF503-AS2, ZNF512B, ZNF513, ZNF514, ZNF518A, ZNF518B, ZNF521, ZNF524, ZNF528-AS1, ZNF530, ZNF532,
ZNF540, ZNF541, ZNF546, ZNF548, ZNF555, ZNF557, ZNF558, ZNF559, ZNF559-ZNF177, ZNF561, ZNF561-AS1, ZNF565, ZNF566-AS1, ZNF568, ZNF56P, ZNF57, ZNF570, ZNF571, ZNF571-AS1, ZNF574, ZNF575, ZNF576, ZNF581, ZNF585A, ZNF585B,
ZNF595, ZNF608, ZNF611, ZNF614, ZNF616, ZNF621, ZNF622, ZNF628, ZNF629, ZNF630, ZNF638, ZNF639, ZNF641, ZNF644, ZNF653, ZNF654, ZNF655, ZNF660, ZNF662, ZNF667, ZNF667-AS1, ZNF668, ZNF671, ZNF672, ZNF680,
ZNF683, ZNF687, ZNF687-AS1, ZNF688, ZNF689, ZNF691, ZNF691-DT, ZNF692, ZNF696, ZNF697, ZNF699, ZNF7, ZNF71, ZNF710, ZNF713, ZNF717, ZNF721, ZNF740, ZNF746, ZNF76, ZNF764, ZNF770, ZNF771, ZNF777, ZNF778,
ZNF782, ZNF783, ZNF785, ZNF786, ZNF790, ZNF793, ZNF793-AS1, ZNF800, ZNF804A, ZNF804B, ZNF821, ZNF827, ZNF83, ZNF830, ZNF836, ZNF837, ZNF84, ZNF84-DT, ZNF841, ZNF850-DT, ZNF875, ZNF879, ZNF890P, ZNHIT2, ZNNT1,
ZNRD2, ZNRF1, ZNRF3, ZPBP, ZPLD2P, ZRANB2, ZRANB2-DT, ZSCAN12, ZSCAN16-AS1, ZSCAN18, ZSCAN2, ZSCAN21, ZSCAN31, ZSCAN32, ZSCAN5B, ZSWIM5, ZSWIM6, ZSWIM7, ZSWIM8, ZSWIM9, ZXDC, ZYX, ZZEF1
